Organism: Homo sapiens
Source: Enrichr library Descartes Cell Types and Tissue 2021
Set type: marker genes of a cell type
Resource: https://descartes.brotmanbaty.org/bbi/human-gene-expression-during-development/

Genes (99):
AARD, ABCB11, ADAMDEC1, ADGRF1, ADM2, ALPK2, APOE, ATP4A, C1S, CALM2P3, CCL19, CCL21, CDX1, CEACAM5, CILP2, CNDP1, CNOT10-AS1, COL6A5, COL7A1, CSF1, CXCL12, CXCL13, CXCL14, CYP51A1P2, DAZL,
EEF1A1P38, EFCAB9, FDCSP, FGF11, FMO6P, FUT7, GAL3ST3, GDF5, GJB3, GNAT3, GRIN2B, GSG1L, H2BP2, HOXC9, HS3ST6, HSP90AB2P, IGFN1, KCNU1, LGI2, LINC00852, LPAL2, LPO, LRRC37A17P, LTB4R2, MIOX,
MIR940, MSC, MSTO2P, MUC5AC, MUSK, MYBPC2, NPFFR1, OCA2, OLA1P1, OSTN, PCDH11X, PCDH11Y, PGF, PI15, PJVK, PLG, PRPS2, PSKH2, PSMA2, PTGDS, PTGER1, PURPL, RPL23AP77, RPL35P2, RPL3P6,
RPL7P47, RPP14, RPS4XP17, RPS4XP22, SHISA3, SIX1, SLC22A3, SLC26A7, SLFNL1, SNORD116-30, SPAG5-AS1, SPIC, TATDN2P2, TMPRSS12, TNC, TNFRSF11B, TNFSF11, TPBGL, TUBBP1, UBD, VCAM1, WDR97, Y RNA, ZYG11A

Gene set: CCL19 CCL21 positive cells in Pancreas
